# Excitatory neuron, Blood vessel

Organism: Homo sapiens
Source: CellMarker 2.0
Tissue: Blood vessel
Condition: normal

Marker genes (1):
- NEUROD2 (neuronal differentiation 2): experiment (PMID 32401820)

Cell Ontology: CL:0008030
Papers: Vascularized human cortical organoids (vOrganoids) model cortical development in vivo. PLoS biology 2020 (PMID 32401820)
